# cell junction organization

Organism: Canis lupus familiaris
Source: Gene Ontology annotations
Aspect: biological process
Further genes annotated only to more specific terms: 311
Evidence codes: IEA electronic annotation

A process that is carried out at the cellular level which results in the assembly, arrangement of constituent parts, or disassembly of a cell junction. A cell junction is a specialized region of connection between two cells or between a cell and the extracellular matrix.

Genes annotated directly (2):
- AFDN (afadin, adherens junction formation factor): involved in, IEA
- MYO9A (myosin IXA): involved in, IEA

Identifier: GO:0034330
Synonyms: cell junction assembly and maintenance; cell junction organisation
Parent terms: is a cellular component organization
Child terms with annotated genes: cell junction assembly (154); cell junction maintenance (43); cell-cell junction organization (102); synapse organization (203); cell-substrate junction organization (18); cell junction disassembly (10)
